microRNA set: integrin alpha2-beta1 complex
Species: Homo sapiens
Database: miEAA, miRPathDB GO Cellular component mature

microRNAs (3):
hsa-miR-548az-5p, hsa-miR-548n, hsa-miR-548t-5p
